Gene set: PMC2896697-425939.f1.xls-UP-hsa-mir-140
Species: Homo sapiens
Database: Enrichr library Rummagene signatures
Study: PMC2896697
Set type: gene sets mined from supplementary tables of open-access papers
Resource: https://rummagene.com/

Labelled up (457):
ABCA1, ABCB10, ABHD2, ACACA, ACP2, ACTR1A, ACVR2B, ADAM10, ADAM17, ADAM9, ADAMTS5, ADAMTS6, ADCY6, ADCY9, ADGRL2, AFF4, AFTPH, AGPAT4, AHCYL2, AKIRIN2, ALDH1A3, AMER1, ANK2, ANKFY1, ANKRD12,
ANKRD52, ANO6, AP2B1, APLNR, APLP2, ARF5, ARFIP2, ARHGAP19, ARHGAP35, ARID2, ARL15, ARL4C, ARMCX6, ATG14, ATXN7L3, B3GALNT1, BACE1, BACH1, BAG1, BAG2, BAHD1, BAZ2B, BCL11A, BCL2, BCL2L1,
BCL2L2, BDNF, BIRC6, BMP2, BSN, BTG1, CABLES2, CACNA1C, CALU, CAMK2N1, CAPN1, CAPRIN1, CBL, CCAR2, CCNT2, CD209, CDK6, CDYL, CELF1, CELF2, CEMIP, CERCAM, CMTM6, CMTR1, CNEP1R1,
CORO2A, CREB3L1, CROT, CRTC3, CTCF, CUL3, CUX1, CYTH3, DAZAP2, DCAF11, DCLRE1C, DCUN1D3, DDX52, DENND11, DENND2B, DENND2D, DGKG, DNM1, DNM3, DOCK9, DOK4, DPYSL2, DRP2, DTX4, E2F7,
EAF1, EEIG1, EGLN3, EGR2, EIF4G2, ELAVL2, EN2, EPB41L2, ERBIN, ERLEC1, EXTL1, FADS1, FAF2, FAIM, FAM222A, FAM222B, FBN1, FBXO21, FBXO33, FBXO45, FBXW7, FCHO2, FCRLB, FGF9, FLRT2,
FNDC5, FOXG1, FOXK2, FOXN2, FOXP2, FXR1, GALC, GALNT16, GATAD2B, GET1, GIT1, GLI3, GLRX5, GLUL, GNG12, GOPC, GPD1L, GPR158, GPR161, GPR85, GUCD1, GYS1, HAND2, HBP1, HDAC4,
HDAC7, HLF, HNRNPA3, HNRNPH3, HOXB5, HPCAL1, HPCAL4, HR, HS2ST1, HS6ST2, HSPA13, HSPG2, HYOU1, IGF1R, IGFBP5, IGSF3, ITK, JAG1, KAT2B, KAT7, KATNBL1, KBTBD2, KCMF1, KCNMA1, KCTD11,
KCTD6, KDM7A, KIAA0232, KIF1C, KIF5A, KLF4, KLK10, KMT5B, KPNA1, KPNA4, LAMC1, LARP1, LDLR, LDLRAD4, LHFPL2, LIFR, LMX1A, LRP4, LSM14B, MACF1, MAFG, MAGI2, MAGIX, MAP1LC3A, MAP3K20,
MAPK1, MAPRE3, MARCKS, MARK1, MARS2, MCF2L, MECP2, MED12L, MED13, METTL8, MGAT1, MICAL3, MIER3, MIPOL1, MKRN1, MKRN4P, MMD, MNS1, MOB3A, MOCS2, MPP2, MVB12B, MYB, MYLK4, MYO10,
NAALADL2, NAP1L5, NCAN, NCKAP1, NCS1, NCSTN, NDST1, NEXMIF, NFAT5, NFE2L2, NFYA, NKRF, NLK, NONO, NOVA1, NPR3, NR1I2, NR2F2, NREP, NRIP1, NSF, NUFIP2, NUMBL, NUP153, NUP188,
NXN, OGT, OLA1, ONECUT2, OSTM1, OTUD7B, OTULINL, OTX2, PACSIN1, PAK2, PALM2AKAP2, PAPSS2, PARD6B, PAX9, PBRM1, PCDH11X, PCDH11Y, PCDH17, PCDH7, PCDH8, PDGFRA, PDSS2, PEAK1, PEDS1, PEDS1-UBE2V1,
PGAP3, PHACTR2, PI4KB, PIN1, PIP4K2B, PITX2, PLEKHG3, PLPP3, PPEF2, PPP1CB, PPP1CC, PPP1R12A, PPP1R9A, PPP2R3A, PPTC7, PROSER1, PRRG1, PRSS23, PSRC1, PTBP3, PTCH1, PTEN, PTP4A3, PTPN1, PURB,
RAB10, RALA, RALGPS1, RAP1B, RAP1BL, RARB, RASGEF1B, RBBP4, RBFOX2, RBM39, RC3H1, REEP5, RFFL, RFT1, RFX7, RGMB, RHOA, RIC8B, RICTOR, RNF169, RNF19A, RNF44, RNF7, ROBO2, RPS6KA3,
RRAS2, RTN3, SATB2, SCHIP1, SCN1A, SCN3A, SEL1L, SEMA3E, SGIP1, SHROOM3, SIAH1, SIRPA, SIRT1, SLAIN2, SLC10A4, SLC2A1, SLC38A2, SLC39A9, SLC41A2, SLC44A2, SLC5A3, SLC6A6, SLF2, SLTM, SMARCA2,
SMARCC1, SMCR8, SMOC2, SMURF1, SNTB2, SNX2, SNX27, SNX29, SNX29P2, SOBP, SOCS4, SOS1, SOX11, SOX12, SOX4, SP3, SP4, SPRED1, SPRED2, SPRY4, SRCAP, SRGAP3, SSR3, STAG2, STC2,
STK3, STRADB, SULF1, SUSD6, SUZ12, SYN1, SYNC, SYNJ1, SYS1, TAB2, TAF2, TAF9B, TANC2, TBC1D12, TBC1D22B, TBC1D25, TEAD1, TENM1, TENT4A, TENT5A, TET3, TGFA, TGFBR1, TGIF2, TLE4,
TLL2, TLR4, TMEM115, TMEM123, TMEM200B, TMEM260, TMEM50A, TMEM98, TNKS, TNN, TOM1L2, TRIM33, TRIM39, TRPS1, TSC22D2, TSPAN12, TSPOAP1, TSSK2, TSTD2, TTYH2, TTYH3, TYRO3, UBE2Q1, UBXN10, UNKL,
USP31, USP34, USP9X, VAMP2, VANGL2, VAPA, VCPIP1, VEGFA, VEZF1, WASF1, WBP1L, WDFY1, WDFY3, WNK4, YES1, YOD1, YWHAG, YWHAZ, ZBTB41, ZC3H4, ZC3H6, ZC3H7B, ZC3HAV1, ZFAND5, ZHX1,
ZMYM4, ZNF346, ZNF770, ZNF777, ZNF800, ZNF827, ZYG11B
